Relations of Homo sapiens PHYHD1 in curated interaction databases, through Pathway Commons

PHYHD1 interacts with APP (BioGRID) [PMID 21244100, 21832049]; BLOC1S5-TXNDC5 (BioGRID) [PMID 33961781]; HNRNPLL (IntAct/BioGRID) [PMID 28514442, 33961781]; IPO7 (BioGRID) [PMID 33961781]; LGALS9B (BioGRID) [PMID 33961781]; POT1 (IntAct/BioGRID) [PMID 21044950]; PRPS1 (BioGRID) [PMID 33961781].